# essential tremor

Organism: Danio rerio
Source: Alliance of Genome Resources disease annotations
Evidence codes: IEA electronic annotation

A movement disorder that causes involuntary tremors, especially in the hands. It occurs alone without other neurological signs and symptoms.

Associated genes (7):
- drd3 (dopamine receptor D3): implicated via orthology, IEA based on DRD3 (Hsa)
- fus (FUS DNA/RNA binding protein): implicated via orthology, IEA based on FUS (Hsa)
- aspa (aspartoacylase): implicated via orthology, IEA based on Aspa (Rno)
- hnmt (histamine N-methyltransferase): implicated via orthology, IEA based on HNMT (Hsa)
- mapta (microtubule-associated protein tau a): implicated via orthology, IEA based on MAPT (Hsa)
- kcnn2 (potassium calcium-activated channel subfamily N member 2): implicated via orthology, IEA based on Kcnn2 (Rno)
- maptb (microtubule-associated protein tau b): implicated via orthology, IEA based on MAPT (Hsa)

Further genes annotated to more specific terms (1):
tenm4

Identifier: DOID:4990
Synonyms: benign essential tremor; benign essential tremors; essential tremors; familial tremor; familial tremors; hereditary essential tremor
Parent terms: is a Tremor
Child terms with annotated genes: essential tremor 1 (1); essential tremor 4 (1); essential tremor 5 (1)
